Structure: GLR
Organism: Caenorhabditis elegans
Source: WormBase anatomy annotations
set of six cells that form a thin cylindrical sheet between pharynx and ring neuropile; no chemical synapses, but gap junctions with muscle arms and RME motor neurons, might be glial cells
Identifier: WBbt:0005176
Parent terms: is a accessory cell; part of muscular system
Child terms with annotated genes: GLRVR (310); GLRVL (650); GLRR (311); GLRL (651); GLRDR (311); GLRDL (505)

Genes expressed here (6):
- cle-1 (Collagen alpha-1(XVIII) chain;Endostatin domain-containing protein;Fibronectin type-III domain-containing protein): WBPaper00004615 | enriched, WBPaper00066510
- dig-1 (Mesocentin): WBPaper00028377 | enriched, WBPaper00066510
- gbas-1 (G-protein alpha subunit activating protein gbas-1): WBPaper00048975
- gly-18 (GLYcosylation related): WBPaper00052967 | enriched, WBPaper00066510
- hlh-1 (Myoblast determination protein 1 homolog): WBPaper00001358; WBPaper00032967 | enriched, WBPaper00066510
- let-268 (Procollagen-lysine,2-oxoglutarate 5-dioxygenase): WBPaper00004421

Genes expressed here: enriched, WBPaper00065841 (180):
C17H11.1, sfxn-1.5, nlr-1, hst-3.2, nssp-2, C34B4.3, Y77E11A.16, flp-7, C10A4.3, nlp-51, exp-2, Y41G9A.6, egl-6, glb-19, npr-30, Y40B10A.9, Y67H2A.9, madf-5, R10E11.5, glr-2, twk-49, rab-37, F34D10.4, stg-2, C47E8.3,
ctbp-1, sol-2, F19H6.5, ptb-1, B0198.3, fut-1, glb-16, ncs-6, cla-1, C50D2.6, igcm-2, dop-1, deg-3, atic-1, T05C12.11, inx-19, dpy-7, dop-2, lron-3, neto-1, fbl-1, hot-1, qui-1, W02H3.3, pdf-1,
T19E7.6, ZK470.1, npr-22, mab-9, nlp-71, npr-28, dop-3, rnp-9, npr-13, des-2, mom-1, nlp-8, linc-104, Y54G2A.16, nssp-86, glb-20, W07A12.8, srh-171, ptrg-1, nlp-12, asic-1, deg-1, glb-23, plc-1, col-153,
glb-6, F31B12.3, nhr-95, acr-5, nssp-64, T05C1.2, acs-24, pdfr-1, C09E7.10, hpo-30, ZK593.9, T01A4.9, sem-4, sul-3, lron-5, glam-2, F57C9.6, tkr-1, frpr-17, tmc-1, shw-1, Y6B3B.7, F58H1.7, tig-2, tba-8,
acc-4, nssp-18, nlp-35, F59B8.1, bus-6, lim-7, lst-5, arrd-6, rif-1.2, del-1, frpr-4, npr-25, nssp-79, K07C11.7, nlp-15, npr-3, dbt-1, ceh-9, T24D5.2, F35H12.1, rrc-1, gar-2, R05G9.5, twk-10, K08C7.1,
flp-9, efn-4, srsy-2, fmi-1, Y34B4A.10, Y116F11B.10, gon-1, F22F4.4, F08G5.19, Y116F11B.7, add-1, Y22D7AR.12, cha-1, sqt-3, lect-2, fbxa-6, Y50D4B.1, egl-36, sphr-1, sad-1, F18E9.1, F40G12.6, ceh-14, flp-18, M7.12,
daf-37, Y18H1A.18, vab-1, kin-32, C25H3.20, glb-3, oig-5, lgc-4, efn-2, flp-22, ser-4, F49F1.14, C13E3.1, T19C3.3, R02E12.4, T05C12.1, lgc-58, unc-3, gogo-1, Y76B12C.9, glb-33, F29B9.5, itm-2, nlp-1, gly-12,
W05E10.5, mod-1, flp-27, nob-1, R02E12.12

Genes expressed here: enriched, WBPaper00065841; WBPaper00066510 (20):
klp-4, lgc-49, daf-12, dyc-1, R107.2, twk-40, shk-1, npr-19, ser-1, acr-14, nep-2, K01A2.3, rpy-1, acy-4, hbl-1, F10E9.10, egl-23, gpc-1, T20F7.5, kvs-5

Genes expressed here: enriched, WBPaper00066510 (861):
aakg-5, abhd-5.1, abts-3, abu-4, acc-2, acdh-1, acdh-6, acl-7, acp-5, acr-20, acs-16, acs-20, acs-21, acy-1, adm-2, adt-3, aex-5, AH9.3, AH9.6, aha-1, alh-10, aly-1, amx-1, apa-2, apm-3,
apt-9, aqp-4, ark-1, arrd-18, arrd-19, asm-1, asm-3, asp-14, asp-3, attf-5, avr-14, B0205.13, B0205.14, B0228.7, B0284.3, B0303.4, B0563.7, bar-1, bath-38, bath-39, bath-46, baz-2, bcat-1, bed-2, best-19,
best-21, best-22, bet-2, bgal-2, bltp-3B, btb-16, C01G10.9, C01G5.25, C02F5.12, C03A3.1, C03F11.4, C03H12.1, C04E6.7, C04E7.3, C04H4.1, C05D11.13, C05D9.3, C05G5.5, C05G5.7, C06E4.3, C06H2.7, C06H5.6, C07D10.5, C08G9.1, C10G8.8,
C12D12.1, C14A11.9, C14C11.4, C14H10.2, C15C6.3, C15C7.6, C15H9.4, C15H9.5, C15H9.9, C16D9.6, C17E4.20, C17H11.2, C17H11.6, C17H12.10, C18B10.6, C18E9.5, C23F12.4, C24B5.4, C26C6.9, C27C12.1, C27C12.4, C27H5.2, C29F5.1, C29F7.1, C29F9.6,
C30G12.2, C31E10.5, C31E10.6, C31H2.14, C32H11.4, C33D9.13, C33E10.1, C33E10.3, C34B2.11, C36A4.11, C36B1.9, C37H5.14, C38H2.2, C39D10.8, C40H1.2, C41A3.2, C42D4.18, C44B12.3, C44B12.9, C46F11.5, C46H11.10, C46H11.2, C47E12.12, C48B6.9, C48D1.1,
C48E7.6, C49C3.8, C49G7.10, C49G7.12, C50F4.1, C52B9.4, C52B9.8, C53B4.3, C56C10.9, calu-1, calu-2, casy-1, cbp-1, ccdc-149, ccr-4, cdr-1, cdr-4, cec-1, cec-8, ced-8, ceh-74, ceh-79, ceh-88, cest-32, cest-8,
cfz-2, che-7, chil-23, chil-24, chtl-1, ckb-1, ckb-4, cki-1, ckr-2, clc-25, clc-9, cld-9, clec-17, clec-218, clec-223, clec-246, clec-48, clec-5, clec-51, clec-52, clec-53, clec-54, clec-56, clec-8, clec-90,
clh-6, clr-1, coh-1, col-135, col-138, col-84, cpr-1, cpr-5, cpr-6, cpr-9, cpz-1, crld-1, cst-1, cTel55X.1, ctsa-1.2, cyn-8, cyp-25A3, cyp-25A4, cyp-32B1, cyp-33C4, cyp-33C9, cyp-35A5, D1007.15, dbd-12, dcap-2,
del-10, del-5, dep-1, dgk-4, dhc-1, dhhc-1, dhhc-9, dhp-2, dhs-17, dhs-18, din-1, dmsr-2, dnbp-1, dnj-8, dod-19, dot-1.1, dpy-21, dpy-27, drd-5, drd-50, drh-2, duxl-1, dve-1, E03H4.8, E04F6.15,
ebax-1, eef-1A.2, efhd-1, egl-19, egl-2, egl-47, elo-5, elt-7, emb-9, endu-1, enpp-1, ensh-1, epac-1, epg-2, ergi-2, eri-12, exc-5, F07H5.7, F08F3.4, F08G12.1, F08G5.3, F09B12.3, F09B9.5, F09G8.5, F11C1.7,
F11C7.6, F13B6.2, F13C5.2, F13D11.4, F13D12.10, F14F9.4, F14H12.8, F17C11.11, F17C11.12, F18H3.1, F19B10.13, F19C6.5, F19C7.2, F19F10.11, F20G2.7, F22E5.13, F22E5.7, F25E5.1, F25E5.16, F25H9.2, F26D11.12, F26D2.15, F28B12.1, F28C1.3, F28F9.2,
F28H7.2, F30F8.9, F31D4.5, F31E3.2, F32B5.7, F32E10.8, F33G12.6, F35D2.2, F35D2.3, F35E12.6, F37B4.10, F38E11.9, F38E9.1, F39C12.1, F39E9.10, F39E9.7, F40F4.7, F41E6.5, F41G4.8, F43C11.7, F43C9.1, F43D2.2, F44D12.2, F44E5.5, F46G11.4,
F46H5.4, F47B8.2, F47B8.3, F49B2.6, F49E2.5, F52B10.3, F52G3.1, F52H2.1, F52H2.5, F53B1.8, F53C11.5, F53C3.3, F53C3.4, F53F10.1, F54C8.6, F55A3.6, F55A3.8, F55G11.8, F56D2.5, F56F10.2, F56F11.2, F57B7.2, F57G9.6, F58E2.3, F58E2.4,
F59B2.9, fbxa-10, fbxa-11, fbxa-128, fbxa-13, fbxa-14, fbxa-153, fbxa-167, fbxa-3, fbxa-34, fbxa-37, fbxa-63, fbxa-64, fbxa-65, fbxa-67, fbxa-69, fbxa-79, fbxa-80, fbxa-90, fbxa-98, fbxb-4, fbxc-52, fcp-1, fhod-1, fkh-2,
fkh-7, fkh-9, flp-10, flr-4, frm-2, frm-3, frm-7, gadr-6, gar-3, gbb-1, gbb-2, gei-1, gei-17, gei-18, gex-2, gfi-3, glb-4, glc-2, gldi-3, gldi-7, gldi-9, glt-1, gpx-8, grk-1, gsa-1,
gst-16, gst-22, gst-3, gtnt-42, H03G16.5, H20E11.3, H40L08.1, haf-1, haf-7, his-41, hmg-1.2, hot-5, hpk-1, hpo-27, hrg-11.4, hst-2, hum-7, hyl-2, idh-2, ilcr-2, ilys-5, ints-1, inx-10, inx-18, inx-2,
irg-2, islo-1, jkk-1, jmjc-1, jmjd-3.1, K01A11.1, K01A2.4, K02A6.3, K02C4.5, K02E2.6, K03H1.13, K04B12.2, K04C1.2, K04F10.1, K05F1.6, K06B9.6, K07D4.5, K07E3.1, K08B12.3, K08C7.7, K08D8.4, K08E4.2, K08E7.6, K09B11.4, K09D9.1,
K09E9.3, K09F5.6, K09F6.10, K09F6.13, K10B3.5, K10D11.5, K11G12.6, K12H4.7, kal-1, kap-1, kdin-1, kin-29, klc-2, klo-1, lbp-1, let-2, let-381, let-607, let-765, lev-1, lfi-1, lgc-40, lgc-50, lgc-55, lgl-1,
lgmn-1, lido-10, lido-11, lido-12, lido-8, lido-9, lim-9, lin-14, lin-18, lin-25, lin-28, lin-59, lipl-2, lir-2, lmp-2, lon-2, lrk-1, lron-9, lrp-2, lys-4, M02D8.3, M03A8.3, M03C11.1, M03E7.1, M03F8.6,
M106.8, M176.5, maa-1, madf-10, madf-9, magi-1, magu-4, mak-2, malt-1, math-41, max-1, mbk-1, mbl-1, mcp-1, mct-4, mdt-1.2, meg-2, meic-1, met-1, mfsd-8.2, mfsd-8.5, mig-10, mig-17, mig-39, mig-6,
mnp-1, molo-1, mom-4, mop-25.1, mps-2, mrp-2, mrp-4, mrp-5, mrt-1, mtcl-1, mtm-5, mul-1, mxt-1, myo-1, myo-5, myrf-1, myrf-2, nas-39, ncs-2, ncx-1, ndua-7, ndx-1, nep-21, nhr-103, nhr-106,
nhr-109, nhr-125, nhr-129, nhr-154, nhr-18, nhr-182, nhr-190, nhr-226, nhr-228, nhr-256, nhr-32, nhr-47, nhr-56, nhr-59, nhr-84, nhr-88, nhx-1, nhx-5, nkb-1, nlf-1, nmat-1, nmtn-1, nmur-1, nnt-1, nosr-1,
npr-23, nra-4, nrde-3, nspg-10, nssp-11, nssp-84, nta-1, nuc-1, oac-6, oac-7, obr-3, ocr-1, oct-2, oga-1, ost-1, otpl-3, pad-2, paic-1, pan-1, pat-3, pck-2, PDB1.1, pde-4, pek-1, pes-7,
pgp-11, pgp-4, phf-34, pho-1, pigx-1, pll-1, plpp-1.3, pmk-1, pmt-2, pnk-4, pqn-15, pqn-18, pqn-22, pqn-39, ptc-1, ptrn-1, pyr-1, R02C2.7, R02D1.2, R03E9.2, R03H10.1, R05G6.10, R07B7.8, R10D12.8, R10E4.1,
R119.5, R11A5.3, R11A5.6, R11H6.2, R12C12.8, R13A5.7, R13D11.4, rabn-5, ras-1, rbc-1, rbc-2, rbg-1, rga-5, rgl-1, rhgf-1, ric-19, ric-3, rig-6, rlbp-1, rme-4, rpa-4, rpl-11.2, rpl-23A.1, rpm-1, rrf-2,
rsbp-1, sax-2, sax-7, scav-4, scp-1, scpl-3, scrm-3, sdc-1, sdc-3, sec-15, sec-3, sec-31, sel-12, sel-7, set-10, set-15, set-18, set-19, sfxn-5, sgca-1, shc-3, slc-17.3, slc-9B.2, slcf-2, sli-1,
sls-2.1, smg-5, smp-1, snf-1, snf-11, snrp-40.1, soap-1, sop-2, sor-3, sorf-1, spat-3, spc-1, spp-15, spp-16, spr-3, sql-1, sqv-5, sre-6, srg-10, srh-113, srr-3, stau-1, stn-1, str-259, sulp-8,
suox-1, sup-12, sup-26, sup-37, svh-2, svop-1, swan-2, syg-2, sym-3, T01B10.5, T04B8.5, T05C12.4, T05E12.3, T05E7.1, T05F1.13, T05H10.4, T07D3.4, T07F12.1, T08B1.1, T09A5.4, T09B4.8, T09D3.8, T10B5.8, T10H10.2, T12D8.9,
T13G4.4, T13H5.1, T14B1.1, T14B4.8, T14B4.9, T15B7.1, T18D3.1, T19C9.8, T19D12.9, T19D2.3, T20F10.2, T22B7.7, T22B7.8, T23F2.2, T25D10.1, T27E4.1, T28A11.3, T28C12.2, T28F3.5, T28H11.8, taf-5, taf-7.1, tag-180, tag-244, tag-272,
tag-273, tag-68, tank-1, tap-1, tbb-6, tbc-12, tbc-13, tbc-14, tbc-18, tbc-19, tbc-7, tgn-38, thoc-2, tln-1, tni-3, tnt-3, tnt-4, tor-1, tps-2, tra-4, trpa-2, trpl-2, trpp-9, tsp-21, ttr-49,
tub-2, twk-12, twk-16, twk-29, twk-31, twk-4, twk-44, twk-9, txt-18, ugt-2, ugt-24, ugt-26, ugt-61, unc-103, unc-105, unc-112, unc-115, unc-14, unc-24, unc-30, unc-33, unc-36, unc-38, unc-40, unc-46,
unc-58, unc-70, unc-73, unc-77, unc-79, unc-80, utx-1, vab-10, vav-1, vglu-3, vps-11, vps-33.1, vps-41, vps-45, vrp-1, VW02B12L.2, W02B3.4, W03D2.6, W04B5.2, W04E12.7, W05B10.4, W05H9.4, wshc-4, xrep-4, Y105C5A.1268,
Y105E8B.7, Y17G7B.21, Y32H12A.8, Y34B4A.2, Y34B4A.7, Y34D9A.8, Y37F4.6, Y37H2A.14, Y38C1AA.1, Y38H6C.9, Y44A6D.3, Y45F10B.13, Y46D2A.2, Y47G7B.2, Y47H9C.1, Y49A10A.2, Y49G5B.1, Y51H4A.1, Y53G8B.1, Y54E10A.11, Y54E10BL.3, Y54F10BM.9, Y54G11A.4, Y54G11A.7, Y54G2A.40,
Y57G11C.22, Y58A7A.5, Y59C2A.1, Y59C2A.3, Y67A10A.7, Y6B3B.1, Y71A12B.12, Y71A12B.18, Y73B6BL.31, Y73F8A.26, Y73F8A.35, Y75B8A.19, Y7A9A.1, Y82E9BL.18, Y82E9BL.9, Y87G2A.13, Y87G2A.16, Y9C9A.8, ZC13.1, ZC190.4, ZC239.6, ZC317.2, ZC373.5, ZC581.3, ZC8.6,
ZK1055.6, ZK1058.9, ZK1240.3, ZK1290.5, ZK185.5, ZK380.5, ZK418.6, ZK563.7, ZK742.3, ZK973.11, zoo-1

Further genes annotated to more specific terms (291):
fbxc-51, hst-3.1, rfs-1, xbp-1, C08B11.9, tbx-7, set-1, F19B10.10, rfc-3, ttr-1, acs-12, lgc-11, E02H4.4, sld-2, Y41D4A.4, lido-6, D1022.4, acc-3, ZC449.5, his-24, elt-6, srgp-1, fan-1, C01G6.9, maph-1.3,
irld-34, M03E7.2, F40H3.3, mdt-30, F17C11.4, F10G2.1, tth-1, ZC449.4, polk-1, pals-30, gly-20, M03D4.4, srx-76, C04H4.4, atf-6, Y57G11C.29, attf-4, W04A8.1, fbxb-16, exc-9, linc-94, cgef-1, W09H1.4, tag-275, idpa-2,
C40A11.4, air-1, zig-10, rba-1, fbxb-88, lgc-18, C40A11.6, F35B3.7, swsn-7, C17B7.8, cav-1, T09E11.6, C17H12.5, plr-1, frm-8, F45H10.2, F39B2.3, Y66D12A.13, aqp-2, lgc-25, T25D10.4, zmp-4, ythc-2, hnd-1, M117.4,
C26B2.8, flp-25, C05D12.7, sms-1, F11D5.5, egl-18, C55A6.6, set-30, egal-1, spd-2, tbx-2, VC27A7L.1, cye-1, F54E7.9, sodh-2, nssp-35, eva-1, C44C10.7, clec-180, prdh-1, rsa-2, erh-2, C56G2.5, Y54G11A.1, W04H10.5,
hlh-2, C27A7.5, crh-2, Y105E8B.9, Y61A9LA.7, M02B1.3, ZK177.11, Y73F4A.2, pqn-35, egl-44, F35F10.14, EGAP1.5, F18C5.10, K02D3.1, hinf-1, hil-3, knl-2, trx-4, tol-1, smp-2, Y6E2A.5, R03D7.15, dec-7, nlp-68, C50F4.6,
pacs-1, epc-1, Y73F4A.1, chdp-1, F33A8.7, ndc-80, nte-2, madf-8, K05C4.3, efl-3, F16A11.5, inx-3, srv-30, txt-14, lpr-3, C01A2.1, lam-3, C09G4.4, fbxa-41, gcna-1, F52D2.7, epic-1, glb-32, lgc-38, Y6E2A.4,
F31D5.6, zig-8, abts-1, T09B4.5, T10B11.8, F35F10.13, H09G03.1, sac-2, sfrp-1, cpi-2, phf-10, Y65A5A.1, nid-1, pif-1, W04H10.2, hil-7, klp-19, acer-1, srh-86, srbc-62, Y37E11AL.1, T07F12.4, F13E9.11, marc-4, tor-2,
zyg-1, T05E11.9, fbxa-46, C36A4.10, R06A10.4, C53D5.1, Y54G9A.9, Y69A2AR.28, Y46G5A.8, zag-1, hil-5, K04H4.5, fbxl-2, F40A3.4, pnk-1, rfc-1, cyd-1, htz-1, T10E9.1, sbp-1, C46F2.1, ttr-21, F58F12.3, crb-1, F30F8.10,
cogc-8, inx-22, hot-6, pqn-75, ckb-2, srh-271, F36D4.5, pals-16, nxt-1, Y54H5A.2, H03G16.3, cdl-1, ccg-1, mix-1, C55B6.7, orai-1, ral-1, zen-4, lgc-13, Y45G5AM.7, D2045.7, tbck-1, fubl-1, eat-20, W03G11.2,
nhr-270, air-2, Y97E10AR.2, T02G6.4, C55A1.6, T10B10.8, mpz-1, srt-49, pold-2, miz-1, ins-18, fbxb-15, ncam-1, C50F2.7, irld-13, pef-1, Y54F10BM.12, del-4, F26A1.7, spig-12, div-1, T27A1.2, cpf-1, nex-2, tmed-13,
sas-5, ptp-3, fox-1, adh-1, gcy-22, syd-9, Y75B8A.18, valv-1, acl-12, hil-2, W04H10.1, T25G12.11, Y7A5A.8, uev-1, str-94, H01G02.3, hda-2, hrpa-1, inos-1, acr-7, sma-1, T26C12.3, T28B8.1, cope-1, F26B1.1,
ify-1, fkb-5, K07C11.8, Y116A8C.3, F56A8.5, kbp-2, nssp-57, cpd-2, F19B10.1, ncl-1, lam-1, gldi-4, T10E9.2, Y42H9B.3, ttyh-1, knl-1
